Disease: aminoglycoside-induced deafness
Species: Drosophila melanogaster
Database: Alliance of Genome Resources disease annotations
Description: A drug-induced hearing loss characterized by hearing loss induced by therapeutic doses of aminoglycoside antibiotics that has material basis in mutation in the mitochondrial genes MTRNR1 or MTCO1 in combination with homozygous mutation in TRMU on chromosome 22q13.31.
Identifier: DOID:0111734
Synonyms: streptomycin-induced deafness; streptomycin ototoxicity
Parent terms: is a drug-induced hearing loss; is a sensorineural hearing loss
Evidence codes: IEA electronic annotation

Associated genes (1):
- CG3021 (uncharacterized protein): implicated via orthology, IEA based on TRMU (Hsa)
